Gene set: PMC2947794__F1
Species: Homo sapiens
Database: Harmonizome dataset PFOCR Pathway Figure Associations 2023
Description: Examination of Association to Autism of Common Genetic Variation in Genes Related to Dopamine (Pathway Figure Optical Character Recognition, )
Study: PMC2947794
Link: https://pfocr.wikipathways.org/figures/PMC2947794__F1.html
Set type: pathway

Genes (7):
- COMT (catechol-O-methyltransferase)
- DBH (dopamine beta-hydroxylase)
- DDC (dopa decarboxylase)
- MAOA (monoamine oxidase A)
- PAH (phenylalanine hydroxylase)
- TH (tyrosine hydroxylase)
- TYR (tyrosinase)
